spores sensitive to ethanol
Schizosaccharomyces pombe, PomBase single-locus phenotype annotations

A cell phenotype in which spores germinate to a lower extent than wild type following exposure to ethanol.

Identifier: FYPO:0005131
Parent terms: is a abnormal cell phenotype

Genes whose perturbation gives this phenotype (2):
- isp3 (protein isp3): isp3delta (deletion, cell growth assay) PMID:24623719
- mok13 (cell wall alpha-1,3-glucan synthase Mok13): mok13delta (deletion, cell growth assay) PMID:16420355
